Organism: Xenopus laevis
Source: Alliance of Genome Resources curated wild-type expression
Further genes annotated only to more specific terms: 1259

Genes expressed here (360):
- adamts1.L: (NF stage 31, RNA in situ) PMID:16690049
- adamts9.L: (NF stage 35 and 36 to 37/38, RNA in situ) PMID:29935379
- aldh1a1.L: (NF stage 33 and 34, RNA in situ) PMID:20969978
- aldh1a2.L: (NF stage 33 and 34, RNA in situ) PMID:27320915; (NF stage 25, RNA in situ) PMID:11231062; 2 more
- aldh1a3.L: (NF stage 33 and 34, RNA in situ) PMID:20969978
- alx1.L (ALX homeobox 1 L homeolog): (NF stage 29 and 30, RNA in situ) PMID:29896701; (NF stage 33 and 34, RNA in situ) PMID:29896701
- amer2.S (APC membrane recruitment protein 2 S homeolog): (NF stage 35 and 36, RNA in situ) PMID:22128170
- amotl2.S: (NF stage 16 to 23, RNA in situ) PMID:18007592
- anos1.S: (NF stage 17 to 25, RNA in situ) PMID:24360906
- apoc1.L (apolipoprotein C-I L homeolog): (NF stage 27, RNA in situ) PMID:29346450; (NF stage 27 to 33/34, RNA in situ) PMID:29346450; 1 more
- ar.L: (NF stage 66, RNA in situ) PMID:8824303; (NF stage 66, RNA in situ) PMID:8844518
- arrb1.S: (NF stage 28, RNA in situ) PMID:23665017
- atf5.2.S: (NF stage 28, RNA in situ) PMID:15977180
- atf5.L: (NF stage 28, RNA in situ) PMID:15977180
- atoh1.L (atonal bHLH transcription factor 1 L homeolog): (NF stage 28 to 32, RNA in situ) PMID:27576864; (NF stage 17, RNA in situ) PMID:27576864; 3 more
- atoh7.S: (NF stage 20, RNA in situ) PMID:12454929; (NF stage 28, RNA in situ) PMID:15677728
- atp1b1.L: (NF stage 25 to 39, RNA in situ) PMID:11686233
- atp1b1.S (ATPase Na+/K+ transporting subunit beta 1 S homeolog): (NF stage 33 and 34 to 35/36, RNA in situ) PMID:25446030
- atp1b3.L: (NF stage 24 to 39, RNA in situ) PMID:11686233
- atp1b3.S: (NF stage 35 and 36, RNA in situ) PMID:2174552
- barhl1.L: (NF stage 40 to 48, RNA in situ) PMID:38860486; (NF stage 45, RNA in situ) PMID:38860486
- bcar3.L (BCAR3, NSP family adaptor protein L homeolog): (NF stage 33 and 34, RNA in situ) PMID:26631802
- bmp2.S: (NF stage 28, RNA in situ) PMID:8541221; (NF stage 32 to 33/34, RNA in situ) PMID:8541221
- bmp3.L (bone morphogenetic protein 3 L homeolog): (NF stage 29 and 30, RNA in situ) PMID:12885561
- btbd6.L: (NF stage 29 and 30, RNA in situ) PMID:18855900
- bzw2.L (basic leucine zipper and W2 domains 2 L homeolog): (NF stage 33 and 34, RNA in situ) PMID:24801179
- cacna1a.S: (NF stage 33 and 34 to 35/36, RNA in situ) PMID:19795515; (NF stage 35 and 36 to 37/38, RNA in situ) PMID:19795515; 2 more
- cacna1b.S: (NF stage 24 to 26, RNA in situ) PMID:19795515; (NF stage 35 and 36 to 37/38, RNA in situ) PMID:19795515; 2 more
- cacna1c.S (calcium channel, voltage-dependent, L type, alpha 1C subunit S homeolog): (NF stage 29 and 30 to 31, RNA in situ) PMID:19795515; (NF stage 33 and 34 to 35/36, RNA in situ) PMID:19795515; 1 more
- cacna1d.L (calcium channel, voltage-dependent, L type, alpha 1D subunit L homeolog): (NF stage 35 and 36 to 37/38, RNA in situ) PMID:19795515
- cacna1g.L: (NF stage 33 and 34 to 35/36, RNA in situ) PMID:19795515; (NF stage 35 and 36 to 37/38, RNA in situ) PMID:19795515; 1 more
- cacna1h.L: (NF stage 33 and 34 to 35/36, RNA in situ) PMID:19795515; (NF stage 35 and 36 to 37/38, RNA in situ) PMID:19795515
- calb2.L: (NF stage 66 to juvenile, RNA in situ) PMID:38439531; (NF stage 48 to 52, RNA in situ) PMID:38439531
- camk4.L: (NF stage 33 and 34, RNA in situ) PMID:11076966; (NF stage 39, RNA in situ) PMID:11076966
- cap1.L: (NF stage 35 and 36 to 37/38, RNA in situ) PMID:11960715
- carm1.S: (NF stage 37 and 38 to 39, RNA in situ) PMID:30127333; (NF stage 40, RNA in situ) PMID:30127333
- casz1.L (castor zinc finger 1 L homeolog): (NF stage 27, RNA in situ) PMID:18410736; (NF stage 29 and 30 to 40, RNA in situ) PMID:18410736; 2 more
- cbfb.S: (NF stage 40, RNA in situ) PMID:20433948; (NF stage 13 to 40, RNA in situ) PMID:20433948
- cbx5.L: (NF stage 32, RNA in situ) PMID:30311321; (NF stage 26, RNA in situ) PMID:30311321
- ccdc88c.S: (NF stage 28, RNA in situ) PMID:16026968
- ccnd1.L: (NF stage 33 and 34, RNA in situ) PMID:12711547
- ccnd2.L: (NF stage 33 and 34, RNA in situ) PMID:12711547
- cdh2.L (cadherin 2 L homeolog): (NF stage 26 to 50, RNA in situ) PMID:1286211
- cdh6.L (cadherin 6 L homeolog): (NF stage 32, RNA in situ) PMID:11025223; (NF stage 26, RNA in situ) PMID:11025223; 3 more
- cdk1.L: (NF stage 24, RNA in situ) PMID:12711547
- cdk5r1l.S: (NF stage 35 and 36, RNA in situ) PMID:10049569
- cdknx.L: (NF stage 26, RNA in situ) PMID:18571637
- clock.L: (NF stage 37 and 38, RNA in situ) PMID:25238599
- cnr1.S: (NF stage 43 to 66, RNA in situ) PMID:12900919
- cnrip1.L: (NF stage 25, RNA in situ) PMID:25652037; (NF stage 33 and 34, RNA in situ) PMID:25652037
- col18a1.L: (NF stage 28 to 32, RNA in situ) PMID:12175494; (NF stage 28, RNA in situ) PMID:12175494
- crabp2.L: (NF stage 33 and 34, RNA in situ) PMID:20969978; (NF stage 29 and 30, RNA in situ) PMID:20969978
- crip2.S: (NF stage 33 and 34, RNA in situ) PMID:26154325
- cry1.L: (NF stage 35 and 36 to 37/38, RNA in situ) PMID:25238599
- cry2.S: (NF stage 35 and 36 to 37/38, RNA in situ) PMID:25238599
- csnk2b.S: (NF stage 20 to 28, RNA in situ) PMID:21089078
- ctcf.L: (NF stage 37 and 38, RNA in situ) PMID:11900981
- ctnnd1.L: (NF stage 29 and 30, RNA in situ) PMID:15292404
- cyp26a1.L: (NF stage 35 and 36, RNA in situ) PMID:24045938; (NF stage 35 and 36, RNA in situ) PMID:18956319; 4 more
- cyp26c1.S: (NF stage 33 and 34, RNA in situ) PMID:22562199; (NF stage 33 and 34, RNA in situ) PMID:18956319; 3 more
- dag1.L: (NF stage 48, RNA in situ) PMID:14516660
- dctn1.L: (NF stage 20, RNA in situ) PMID:22507908; (NF stage 29 and 30, RNA in situ) PMID:22507908
- ddit4.S (DNA damage inducible transcript 4 S homeolog): (NF stage 29 and 30 to 35/36, RNA in situ) PMID:15614765
- dhrs3.L: (NF stage 35 and 36, RNA in situ) PMID:20563993; (NF stage 29 and 30, RNA in situ) PMID:20563993
- dkk1.S (dickkopf WNT signaling pathway inhibitor 1 S homeolog): (NF stage 32, RNA in situ) PMID:10495270
- dll1.L: (NF stage 13, RNA in situ) PMID:12975341; (NF stage 24, RNA in situ) PMID:18710660; 2 more
- dll3.L: (NF stage 19 to 28, RNA in situ) PMID:16397897; (NF stage 15, RNA in situ) PMID:16397897; 11 more
- dlx2.L: (adult frog stage, RNA in situ) PMID:15174073; (NF stage 29 and 30, RNA in situ) PMID:7915132; 1 more
- dlx3.S: (NF stage 24 to 27, RNA in situ) PMID:15223346; (NF stage 21 to 22, RNA in situ) PMID:15223346; 2 more
- dlx4.S: (NF stage 35 and 36 to 37/38, RNA in situ) PMID:25446275; (NF stage 33 and 34, RNA in situ) PMID:25446275
- dlx5.L: (NF stage 15 to 29/30, RNA in situ) PMID:11441047; (NF stage 35 and 36 to 37/38, RNA in situ) PMID:25446275; 7 more
- dlx6.L: (NF stage 33 and 34, RNA in situ) PMID:25446275
- dmrta1.L: (NF stage 21 to 23, RNA in situ) PMID:16061812; (NF stage 17 to 18, RNA in situ) PMID:16061812; 3 more
- dmrta1.S: (NF stage 28, RNA in situ) PMID:23064029; (NF stage 20, RNA in situ) PMID:22564795; 3 more
- dmrta2.S: (NF stage 17, RNA in situ) PMID:23064029; (NF stage 28, RNA in situ) PMID:23064029; 3 more
- dnaaf5.L: (NF stage 41 to 51, RNA in situ) PMID:15254896
- dse.L: (NF stage 24 to 26, RNA in situ) PMID:29370293; (NF stage 27 to 28, RNA in situ) PMID:29370293
- dsel.L: (NF stage 33 and 34, RNA in situ) PMID:29370293
- ebf2.L: (NF stage 23 to 27, RNA in situ) PMID:29277616; (NF stage 28, RNA in situ) PMID:23064029
- ebf2.S: (NF stage 15, RNA in situ) PMID:21529371; (NF stage 37 and 38, RNA in situ) PMID:21839736; 5 more
- ebf3.L: (NF stage 32, RNA in situ) PMID:11336510; (NF stage 28, RNA in situ) PMID:23064029; 10 more
- edn3.L: (NF stage 33 and 34, RNA in situ) PMID:27677704; (NF stage 37 and 38, RNA in situ) PMID:27677704
- eed.L: (NF stage 27, RNA in situ) PMID:25617436; (NF stage 35 and 36, RNA in situ) PMID:25617436
- efnb1.L: (NF stage 32, RNA in situ) PMID:28096217
- egr2.L (early growth response 2 L homeolog): (NF stage 39 to 40, RNA in situ) PMID:8443108
- elavl3.L: (NF stage 32, RNA in situ) PMID:10473128; (NF stage 33 and 34, RNA in situ) PMID:19736324
- elavl4.L: (NF stage 33 and 34, RNA in situ) PMID:10473128; (NF stage 32, RNA in situ) PMID:21425088
- emx1.L: (NF stage 32 to 40, RNA in situ) PMID:12204256
- emx1.S: (NF stage 23, RNA in situ) PMID:21529371; (NF stage 28, RNA in situ) PMID:21529371
- emx1l.L: (NF stage 43, RNA in situ) PMID:15174073; (NF stage 44 to 49, RNA in situ) PMID:15174073
- emx2.L: (NF stage 26, RNA in situ) PMID:17765217; (NF stage 23 to 27, RNA in situ) PMID:29277616; 3 more
- enah.L: (NF stage 35 and 36, RNA in situ) PMID:15778995; (NF stage 28, RNA in situ) PMID:15778995
- enc1.L: (NF stage 24 to 32, RNA in situ) PMID:12972004
- enpp1.L: (NF stage 35 and 36, RNA in situ) PMID:19598106
- enpp2.S (ectonucleotide pyrophosphatase/phosphodiesterase 2 S homeolog): (NF stage 41, RNA in situ) PMID:19598106
- eomes.L: (NF stage 32 to 40, RNA in situ) PMID:12204256; (NF stage 43, RNA in situ) PMID:15174073; 1 more
- epb41l4a.S: (NF stage 3 (4-cell) to 35/36, RNA in situ) PMID:21556855
- ephx2.L: (NF stage 29 and 30, RNA in situ) PMID:24681163
- ern1.S: (NF stage 26, RNA in situ) PMID:18191552; (NF stage 31, RNA in situ) PMID:18191552
- ets2.S: (NF stage 35 and 36 to 37/38, RNA in situ) PMID:9303349
- evl.L: (NF stage 35 and 36, RNA in situ) PMID:15661649; (NF stage 29 and 30, RNA in situ) PMID:15661649
- eya1.L: (NF stage 26, RNA in situ) PMID:11335132; (NF stage 21 to 22, RNA in situ) PMID:15223346; 11 more
- eya2.L: (NF stage 24, RNA in situ) PMID:21089078; (NF stage 20, RNA in situ) PMID:21089078; 1 more
- eya2.S: (NF stage 24, RNA in situ) PMID:21089078; (NF stage 20, RNA in situ) PMID:21089078; 1 more
- ezh2.L: (NF stage 35 and 36, RNA in situ) PMID:25617436
- fam89a.L (family with sequence similarity 89 member A L homeolog): (NF stage 24 to 33/34, RNA in situ) PMID:25403746
- fbxw7.L: (NF stage 32 to 33/34, RNA in situ) PMID:20047651; (NF stage 32, RNA in situ) PMID:20047651; 1 more
- fermt1.S (FERM domain containing kindlin 1 S homeolog): (NF stage 28, RNA in situ) PMID:21761481; (NF stage 35 and 36, RNA in situ) PMID:21761481
- fezf2.L: (NF stage 20, RNA in situ) PMID:25468942
- flot1.L: (NF stage 32 to 33/34, RNA in situ) PMID:15517583; (NF stage 31, RNA in situ) PMID:15517583; 2 more
- flot1.S: (NF stage 33 and 34, RNA in situ) PMID:15517583; (NF stage 39 to 40, RNA in situ) PMID:15517583; 1 more
- fmr1.L: (NF stage 47, RNA in situ) PMID:16281176
- foxf1.L: (NF stage 33 and 34 to 35/36, RNA in situ) PMID:22791896
- foxg1.L (forkhead box G1 L homeolog): (NF stage 29 and 30, RNA in situ) PMID:12403713; (NF stage 24, RNA in situ) PMID:12464432; 4 more
- foxi3.L: (NF stage 22, RNA in situ) PMID:12204271; (NF stage 24 to 27, RNA in situ) PMID:15223346; 4 more
- foxj1.L: (NF stage 40, RNA in situ) PMID:25848696; (NF stage 40, RNA in situ) PMID:26217756
- fth1.L: (NF stage 48, RNA in situ) PMID:25715760
- fzd7.L: (NF stage 29 and 30, RNA in situ) PMID:18094028
- gabbr1.L: (NF stage 29 and 30 to 31, RNA in situ) PMID:21384470; (NF stage 35 and 36, RNA in situ) PMID:21384470; 2 more
- gabbr2.S: (NF stage 24 to 26, RNA in situ) PMID:21384470; (NF stage 33 and 34 to 35/36, RNA in situ) PMID:21384470; 1 more
- gabra2.L: (NF stage 33 and 34 to 35/36, RNA in situ) PMID:21384470
- gabrg3.S: (NF stage 33 and 34 to 35/36, RNA in situ) PMID:21384470
- gad1.L: (adult frog stage, RNA in situ) PMID:12746875; (NF stage 66, RNA in situ) PMID:12746875
- gal.2.L: (NF stage 40, RNA in situ) PMID:18773496; (NF stage 40 to 42, RNA in situ) PMID:18773496
- gap43.L: (NF stage 26, RNA in situ) PMID:8593582; (NF stage 22, RNA in situ) PMID:8593582; 1 more
- gatm.L: (NF stage 35 and 36, RNA in situ) PMID:19598125
- gdf10.L: (NF stage 41, RNA in situ) PMID:12885561
- gdf7.S: (NF stage 35 and 36, RNA in situ) PMID:10906478; (NF stage 25, RNA in situ) PMID:10906478
- gdnf.L: (NF stage 33 and 34, RNA in situ) PMID:17049928; (NF stage 31, RNA in situ) PMID:17049928
- gfi1.L: (NF stage 32, RNA in situ) PMID:27576864; (NF stage 28, RNA in situ) PMID:27576864
- gins3.L: (NF stage 26, RNA in situ) PMID:15533822
- gins4.L: (NF stage 37 and 38, RNA in situ) PMID:15533822; (NF stage 31, RNA in situ) PMID:15533822
- gnal.S: (NF stage 14 to 66, RNA in situ) PMID:11596062
- gnao1.L: (NF stage 66, RNA in situ) PMID:15048691; (NF stage 14 to 66, RNA in situ) PMID:11596062
- greb1.L: (NF stage 28, RNA in situ) PMID:21529371; (NF stage 15, RNA in situ) PMID:21529371; 1 more
- grina.L: (NF stage 51, RNA in situ) PMID:10870090
- gse1.S (Gse1 coiled-coil protein S homeolog): (NF stage 22, RNA in situ) PMID:15614783
- hes1.L: (NF stage 20, RNA in situ) PMID:25997789
- hes2.L: (NF stage 37 and 38, RNA in situ) PMID:17008450; (NF stage 11 to 41, RNA in situ) PMID:17008450
- hes4.L: (NF stage 48, RNA in situ) PMID:38860486
- hes5.3.L: (NF stage 28, RNA in situ) PMID:22954963
- hes5.4.L: (NF stage 28, RNA in situ) PMID:27576864; (NF stage 24, RNA in situ) PMID:27576864; 2 more
- hes5.6.L (hairy and enhancer of split 5, gene 6 L homeolog): (NF stage 24, RNA in situ) PMID:27576864; (NF stage 28, RNA in situ) PMID:27576864
- hes5.7.L: (NF stage 28, RNA in situ) PMID:27576864; (NF stage 24 to 33/34, RNA in situ) PMID:27576864
- hes5.L: (NF stage 42, RNA in situ) PMID:38860486; (NF stage 28, RNA in situ) PMID:22954963
- hey1.L: (NF stage 27, RNA in situ) PMID:24801179; (NF stage 33 and 34, RNA in situ) PMID:24801179
- hhip.L (hedgehog interacting protein L homeolog): (NF stage 33 and 34, RNA in situ) PMID:15617676
- hmgn1.L: (NF stage 28, RNA in situ) PMID:18687117
- hmx3.L: (NF stage 22 to 44, RNA in situ) PMID:15511636
- hnrnpl.L: (NF stage 32, RNA in situ) PMID:18521943
- hs6st1.S: (NF stage 28 to 33/34, RNA in situ) PMID:19059363; (NF stage 28, RNA in situ) PMID:19059363
- id2.L: (NF stage 37 and 38, RNA in situ) PMID:14651922
- id3.L: (NF stage 37 and 38, RNA in situ) PMID:14651922
- id4.S: (NF stage 37 and 38, RNA in situ) PMID:14651922; (NF stage 24, RNA in situ) PMID:14651922; 2 more
- igfbpl1.L: (NF stage 21, RNA in situ) PMID:16894599
- ina.S: (NF stage 66, RNA in situ) PMID:8989651; (NF stage 1 to 66, RNA in situ) PMID:8989651; 1 more
- ipo7.L: (NF stage 27 to 28, RNA in situ) PMID:10906471
- irx1.L (iroquois homeobox 1 L homeolog): (NF stage 24 to 27, RNA in situ) PMID:15223346
- irx4.L: (NF stage 26, RNA in situ) PMID:19268445
- isl1.L: (NF stage 28, RNA in situ) PMID:27576864; (NF stage 33 and 34, RNA in situ) PMID:17900553
- isl1.S: (NF stage 25, RNA in situ) PMID:17900553; (NF stage 33 and 34, RNA in situ) PMID:19944089; 6 more
- isl2.L: (NF stage 24, RNA in situ) PMID:27576864; (NF stage 28, RNA in situ) PMID:27576864
- itga6.L: (NF stage 32, RNA in situ) PMID:8756298
- jag1.L: (NF stage 28, RNA in situ) PMID:12454931
- kalrn.L: (NF stage 28, RNA in situ) PMID:30844509; (NF stage 21, RNA in situ) PMID:30844509; 2 more
- kazald1.S: (NF stage 35 and 36, RNA in situ) PMID:16894599; (NF stage 29 and 30 to 40, RNA in situ) PMID:16894599
- kctd15.L: (NF stage 25, RNA in situ) PMID:22811273; (NF stage 18, RNA in situ) PMID:22811273
- khdrbs1.S: (NF stage 32, RNA in situ) PMID:18521943
- kit.L: (NF stage 27 to 37/38, RNA in situ) PMID:11784034
- klf17.L: (NF stage 31, RNA in situ) PMID:11566106; (NF stage 25, RNA in situ) PMID:11566106
- klf5.L: (NF stage 25, RNA in situ) PMID:26198170; (NF stage 33 and 34, RNA in situ) PMID:26198170
- klhl25.L: (NF stage 24 to 32, RNA in situ) PMID:12972004
- lemd3.S: (NF stage 27, RNA in situ) PMID:12642484
- lfng.L: (NF stage 29 and 30, RNA in situ) PMID:9533951
- lhx2.S: (NF stage 29 and 30, RNA in situ) PMID:19161224; (NF stage 33 and 34, RNA in situ) PMID:19161224; 1 more
- lhx5.L: (adult frog stage, RNA in situ) PMID:15024752; (NF stage 50, RNA in situ) PMID:15024752; 1 more
- lhx8.L: (NF stage 28 to 35/36, RNA in situ) PMID:22405964
- lhx9.L: (NF stage 37 and 38, RNA in situ) PMID:26811386; (NF stage 33 and 34, RNA in situ) PMID:26811386; 1 more
- limk1.L: (NF stage 29 and 30, RNA in situ) PMID:19361494; (NF stage 35 and 36, RNA in situ) PMID:19361494
- lrig3.S: (NF stage 24 to 32, RNA in situ) PMID:18287203; (NF stage 24 to 25, RNA in situ) PMID:18287203; 1 more
- lrrc8a.L: (NF stage 33 and 34, RNA in situ) PMID:21282601
- ltbp1.S: (NF stage 42, RNA in situ) PMID:12142025
- lzts2.S: (NF stage 33 and 34, RNA in situ) PMID:21445960
- mapk15.L: (NF stage 33 and 34, RNA in situ) PMID:25823377
- mcrs1.L: (NF stage 28, RNA in situ) PMID:21089078
- mecom.L: (NF stage 28, RNA in situ) PMID:15905132; (NF stage 25, RNA in situ) PMID:16574097
- mlec.S (malectin S homeolog): (NF stage 32, RNA in situ) PMID:18524852; (NF stage 41, RNA in situ) PMID:18524852
- msc.L: (NF stage 33 and 34, RNA in situ) PMID:26042028
- msx1.S: (NF stage 35 and 36, RNA in situ) PMID:25446275
- mxd1.L: (NF stage 27, RNA in situ) PMID:15973701
- mxd3.L: (NF stage 23, RNA in situ) PMID:15973701; (NF stage 27, RNA in situ) PMID:15973701
- mxi1.L: (NF stage 22, RNA in situ) PMID:15614783; (NF stage 22, RNA in situ) PMID:16457797; 1 more
- mycn.L: (NF stage 45, RNA in situ) PMID:38860486
- myo10.L: (NF stage 31 to 32, RNA in situ) PMID:19718754; (NF stage 20 to 24, RNA in situ) PMID:19718754; 6 more
- myt1.S: (NF stage 29 and 30, RNA in situ) PMID:8735940
- n4bp3.S: (NF stage 33 and 34, RNA in situ) PMID:24044555; (NF stage 32, RNA in situ) PMID:24044555; 1 more
- neff1.L: (NF stage 33 and 34 to 35/36, RNA in situ) PMID:10870090; (NF stage 66, RNA in situ) PMID:8989651
- nefl.L: (NF stage 66, RNA in situ) PMID:8989651; (NF stage 33 and 34 to 35/36, RNA in situ) PMID:10870090
- neurod1.L (neuronal differentiation 1 L homeolog): (NF stage 28, RNA in situ) PMID:21663658; (NF stage 28, RNA in situ) PMID:21529371; 12 more
- neurod1.S: (NF stage 26, RNA in situ) PMID:18571637
- neurod4.L: (NF stage 20, RNA in situ) PMID:12454929
- neurog1.L: (NF stage 28, RNA in situ) PMID:27576864; (NF stage 29 and 30, RNA in situ) PMID:19161242
- neurog2.L: (NF stage 29 and 30, RNA in situ) PMID:19161242; (NF stage 28, RNA in situ) PMID:23064029; 2 more
- neurog2.S: (NF stage 25 to 28, RNA in situ) PMID:16397897
- ngfr.L: (NF stage 39 to 46, RNA in situ) PMID:11598917
- nhlh1.L: (NF stage 23, RNA in situ) PMID:21529371; (NF stage 28, RNA in situ) PMID:21529371
- nkx2-1.L: (NF stage 33 and 34 to 35/36, RNA in situ) PMID:25156440; (NF stage 33 and 34 to 35/36, RNA in situ) PMID:22791896; 6 more
- nono.L: (NF stage 35 and 36, RNA in situ) PMID:22252489
- npr3.L: (NF stage 32, RNA in situ) PMID:37162198
- nr2f2.L: (NF stage 28, RNA in situ) PMID:22562199; (NF stage 33 and 34, RNA in situ) PMID:22562199
- nr3c1.L: (NF stage 32, RNA in situ) PMID:8135817
- nrarp.S: (NF stage 1 to 40, RNA in situ) PMID:30157169
- nrn1.L: (NF stage 37 and 38 to 45, RNA in situ) PMID:11406826; (NF stage 47 to 53, RNA in situ) PMID:11406826
- nrp1.L: (NF stage 28, RNA in situ) PMID:11836786; (NF stage 24 to 33/34, RNA in situ) PMID:25403746; 1 more
- numbl.L: (NF stage 11 to 29/30, RNA in situ) PMID:24125469
- nupr1.L: (NF stage 29 and 30, RNA in situ) PMID:11737149
- obp.S: (NF stage 57 to 65, RNA in situ) PMID:16190893; (NF stage 66, RNA in situ) PMID:16190893; 1 more
- olfm1.S: (NF stage 27, RNA in situ) PMID:11784068; (NF stage 29 and 30, RNA in situ) PMID:16289448; 5 more
- olfm2.L: (NF stage 33 and 34, RNA in situ) PMID:11784068; (NF stage 27, RNA in situ) PMID:11784068; 1 more
- omp.L: (NF stage 66, RNA in situ) PMID:9596523; (NF stage 35 and 36, RNA in situ) PMID:12454929
- omp.S: (NF stage 66, RNA in situ) PMID:9596523
- otx2.L: (NF stage 40 to 48, RNA in situ) PMID:38860486; (NF stage 27 to 28, RNA in situ) PMID:25343614
- otx2.S: (NF stage 25, RNA in situ) PMID:19895805; (NF stage 22, RNA in situ) PMID:22813747
- pa2g4.L: (NF stage 28, RNA in situ) PMID:21089078
- pabpn1.S: (NF stage 39, RNA in situ) PMID:11677061
- pak1.S: (NF stage 35 and 36, RNA in situ) PMID:10794083; (NF stage 37 and 38, RNA in situ) PMID:10794083
- pax2.L: (NF stage 37 and 38, RNA in situ) PMID:22185339; (NF stage 35 and 36, RNA in situ) PMID:20201105; 6 more
- pax6.L: (NF stage 13 to 21, RNA in situ) PMID:16061812; (NF stage 32 to 33/34, RNA in situ) PMID:15223346; 6 more
- pax8.L: (NF stage 27 to 28, RNA in situ) PMID:11923205; (NF stage 24 to 27, RNA in situ) PMID:15223346; 1 more
- pcdh10.L: (NF stage 22 to 44, RNA in situ) PMID:16278889
- pcdh7.L: (NF stage 28, RNA in situ) PMID:16426602
- pcgf2.S: (NF stage 37 and 38, RNA in situ) PMID:20667918
- pcna.S: (NF stage 37 and 38, RNA in situ) PMID:25496965
- pcsk5.S: (NF stage 28 to 29/30, RNA in situ) PMID:15844195; (NF stage 35 and 36, RNA in situ) PMID:15844195
- pcsk6.L: (NF stage 35 and 36, RNA in situ) PMID:15634697
- pfdn6.S: (NF stage 42, RNA in situ) PMID:26009237
- phf1.L: (NF stage 33 and 34, RNA in situ) PMID:10545244
- phox2a.S: (NF stage 13 to 35/36, RNA in situ) PMID:15261839
- pias3.L: (NF stage 28, RNA in situ) PMID:21780242
- pias4.L: (NF stage 28, RNA in situ) PMID:21780242
- pkdcc.2.S: (NF stage 22, RNA in situ) PMID:15614783
- pou4f4.L (POU class 4 homeobox 4 L homeolog): (NF stage 24, RNA in situ) PMID:27576864; (NF stage 28, RNA in situ) PMID:27576864
- pou4f4.S: (NF stage 29 and 30, RNA in situ) PMID:11401395; (NF stage 33 and 34, RNA in situ) PMID:19736324; 1 more
- ppia.L: (NF stage 15 to 39, RNA in situ) PMID:15533818
- prdm16.S (PR domain 16 S homeolog): (NF stage 35 and 36, RNA in situ) PMID:16574097
- prdx5.L: (NF stage 40 to 41, RNA in situ) PMID:21920462; (NF stage 35 and 36 to 40, RNA in situ) PMID:21920462
- prmt7.L: (NF stage 40, RNA in situ) PMID:30127333
- prph.L: (NF stage 23, RNA in situ) PMID:21529371; (NF stage 22, RNA in situ) PMID:10870090; 3 more
- ptch1.S: (NF stage 26 to 31, RNA in situ) PMID:11044611
- ptk2.L: (NF stage 35 and 36, RNA in situ) PMID:7649362
- ptk7.L: (NF stage 28, RNA in situ) PMID:7655077
- rac1.L: (NF stage 33 and 34, RNA in situ) PMID:12049773
- rai1.S (retinoic acid induced 1 S homeolog): (NF stage 28, RNA in situ) PMID:24878353
- ranbp1.S: (NF stage 28, RNA in situ) PMID:10906471
- rbm24.L: (NF stage 35 and 36 to 37/38, RNA in situ) PMID:21839736
- rbm38.L: (NF stage 24, RNA in situ) PMID:14736748; (NF stage 20, RNA in situ) PMID:14736748
- rdh10.L: (NF stage 33 and 34, RNA in situ) PMID:27320915
- rdh10.S: (NF stage 32, RNA in situ) PMID:19141675
- reln.L: (NF stage 50 to 66, RNA in situ) PMID:12124768
- rnf128.L (ring finger protein 128 L homeolog): (NF stage 39, RNA in situ) PMID:12435366; (NF stage 27, RNA in situ) PMID:12435366; 1 more
- rnf146.S: (NF stage 28, RNA in situ) PMID:28807725
- rtn1.L: (NF stage 35 and 36, RNA in situ) PMID:17969151
- runx1.L: (NF stage 26 to 27, RNA in situ) PMID:23637333; (NF stage 28, RNA in situ) PMID:21529371; 6 more
- runx3.L: (NF stage 25 to 40, RNA in situ) PMID:20433948; (NF stage 40, RNA in situ) PMID:20433948
- s100z.L: (NF stage 66 to juvenile, RNA in situ) PMID:38439531; (NF stage 48 to 52, RNA in situ) PMID:38439531
- s1pr5.L (sphingosine-1-phosphate receptor 5 L homeolog): (NF stage 24 to 27, RNA in situ) PMID:20712001; (NF stage 32, RNA in situ) PMID:20712001; 3 more
- sall3.L (spalt-like transcription factor 3 L homeolog): (NF stage 32, RNA in situ) PMID:19595764; (NF stage 32, RNA in situ) PMID:8735940; 2 more
- scn1a.L: (NF stage 24, RNA in situ) PMID:12351707
- scn1a.S: (NF stage 24, RNA in situ) PMID:12351707
- scoc.S: (NF stage 37 and 38, RNA in situ) PMID:12204251
- sdr16c5.L: (NF stage 35 and 36 to 39, RNA in situ) PMID:22291023
- sema3f.L: (NF stage 28, RNA in situ) PMID:31813957
- septin5.S: (NF stage 24 to 33/34, RNA in situ) PMID:25403746
- sfxn1.L: (NF stage 42, RNA in situ) PMID:20737508; (NF stage 28 to 37/38, RNA in situ) PMID:20737508
- sfxn3.L: (NF stage 22 to 44, RNA in situ) PMID:20737508
- shank1.L: (NF stage 28, RNA in situ) PMID:21445960; (NF stage 35 and 36, RNA in situ) PMID:21445960; 1 more
- shroom3.L: (NF stage 23 to 25, RNA in situ) PMID:17329357; (NF stage 20, RNA in situ) PMID:14680628
- six1.L (SIX homeobox 1 L homeolog): (NF stage 18 to 44, RNA in situ) PMID:20047651; (NF stage 27, RNA in situ) PMID:11231090; 27 more
- six2.L: (NF stage 39, RNA in situ) PMID:11231090; (NF stage 35 and 36, RNA in situ) PMID:11231090; 2 more
- six2.S: (NF stage 20, RNA in situ) PMID:11231090
- six3.L (SIX homeobox 3 L homeolog): (NF stage 33 and 34, RNA in situ) PMID:27633991
- six4.L: (NF stage 26, RNA in situ) PMID:11231090; (NF stage 33 and 34, RNA in situ) PMID:11231090; 1 more
- six4.S: (NF stage 26 to 27, RNA in situ) PMID:11231090; (NF stage 24 to 27, RNA in situ) PMID:15223346; 2 more
- six6.S: (NF stage 35 and 36, RNA in situ) PMID:11231090
- ski.S: (NF stage 25, RNA in situ) PMID:23441061
- skida1.S: (NF stage 24 to 28, RNA in situ) PMID:16169285
- slc43a2.L: (NF stage 24, RNA in situ) PMID:21069826
- slc4a4.L: (NF stage 33 and 34 to 35/36, RNA in situ) PMID:25446030
- slc9a1.S: (NF stage 29 and 30, RNA in situ) PMID:18492243
- smad6.L: (NF stage 29 and 30, RNA in situ) PMID:9734784; (NF stage 1 to 35/36, RNA in situ) PMID:9734784; 1 more
- smarce1.L: (NF stage 29 and 30, RNA in situ) PMID:12128220
- smurf2.S (SMAD specific E3 ubiquitin protein ligase 2 S homeolog): (NF stage 22 to 35/36, RNA in situ) PMID:22674516
- snca.L: (NF stage 35 and 36, RNA in situ) PMID:21761485; (NF stage 37 and 38, RNA in situ) PMID:21761485; 2 more
- sncb.L: (NF stage 35 and 36, RNA in situ) PMID:21761485; (NF stage 32, RNA in situ) PMID:21761485; 2 more
- sncg.S: (NF stage 35 and 36, RNA in situ) PMID:21761485
- socs3.L: (NF stage 33 and 34, RNA in situ) PMID:25403746
- sostdc1.S: (NF stage 35 and 36, RNA in situ) PMID:12900447
- sox10.L: (NF stage 22 to 24, RNA in situ) PMID:19718754; (NF stage 32, RNA in situ) PMID:19718754; 2 more
- sox11.L: (NF stage 41, RNA in situ) PMID:23874955
- sox2.L: (NF stage 28, RNA in situ) PMID:19059393; (NF stage 29 and 30, RNA in situ) PMID:21896182; 9 more
- sox2.S: (NF stage 28, RNA in situ) PMID:27576864; (NF stage 28, RNA in situ) PMID:23064029
- sox21.L: (NF stage 28, RNA in situ) PMID:27576864
- sox21.S: (NF stage 33 and 34, RNA in situ) PMID:18956331
- sox3.L: (NF stage 28, RNA in situ) PMID:27576864
- sox3.S: (NF stage 22, RNA in situ) PMID:22318231; (NF stage 21 to 22, RNA in situ) PMID:15223346; 5 more
- sox4.L: (NF stage 41, RNA in situ) PMID:23874955
- sox7.L: (NF stage 33 and 34, RNA in situ) PMID:14678825
- sox9.S: (NF stage 27 to 40, RNA in situ) PMID:20201105; (NF stage 24, RNA in situ) PMID:20201105; 1 more
- sp8.L: (NF stage 29 and 30, RNA in situ) PMID:16278889; (NF stage 18 to 44, RNA in situ) PMID:16278889
- spry1.L: (NF stage 32, RNA in situ) PMID:21062861; (NF stage 32, RNA in situ) PMID:24823862
- spry2.L: (NF stage 35 and 36, RNA in situ) PMID:22988910
- spry2.S: (NF stage 32, RNA in situ) PMID:21062861; (NF stage 32, RNA in situ) PMID:24823862
- spry4.L: (NF stage 32, RNA in situ) PMID:24823862; (NF stage 32, RNA in situ) PMID:21062861
- ssbp2.L: (NF stage 23, RNA in situ) PMID:37794075; (NF stage 26, RNA in situ) PMID:37794075; 5 more
- sulf2.L (sulfatase 2 L homeolog): (NF stage 28 to 33/34, RNA in situ) PMID:19059363; (NF stage 28, RNA in situ) PMID:19059363
- suz12.S: (NF stage 35 and 36, RNA in situ) PMID:25617436; (NF stage 27, RNA in situ) PMID:25617436; 1 more
- sybu.L: (NF stage 32, RNA in situ) PMID:28096217
- sybu.S: (NF stage 33 and 34, RNA in situ) PMID:24798204
- taf1b.L: (NF stage 32, RNA in situ) PMID:21896182
- tbr1.L (T-box, brain 1 L homeolog): (NF stage 44 to 49, RNA in situ) PMID:15174073
- tbx2.L: (NF stage 31 to 37/38, RNA in situ) PMID:25446275; (NF stage 32 to 33/34, RNA in situ) PMID:15223346; 3 more
- tbx3.L: (NF stage 20 to 23, RNA in situ) PMID:22564474; (NF stage 33 and 34, RNA in situ) PMID:24319661; 2 more
- tbx3.S (T-box 3 S homeolog): (NF stage 31, RNA in situ) PMID:10704879; (NF stage 28, RNA in situ) PMID:10704879
- tcp1.S: (NF stage 42, RNA in situ) PMID:26009237
- tenm4.L: (NF stage 21 to 28, RNA in situ) PMID:24360906; (NF stage 21, RNA in situ) PMID:24360906
- tes.L: (NF stage 22 to 44, RNA in situ) PMID:16554046
- tgfb1.L: (NF stage 27, RNA in situ) PMID:10906463
- tle1.S: (NF stage 32, RNA in situ) PMID:21089078
- tle4.S: (NF stage 35 and 36, RNA in situ) PMID:10704855; (NF stage 32, RNA in situ) PMID:21089078
- tle5.S: (NF stage 35 and 36, RNA in situ) PMID:10704855
- tlx1.L: (NF stage 37 and 38, RNA in situ) PMID:9915574; (NF stage 28, RNA in situ) PMID:27576864; 3 more
- tlx3.S (T cell leukemia homeobox 3 S homeolog): (NF stage 37 and 38, RNA in situ) PMID:9915574; (NF stage 32, RNA in situ) PMID:11401395; 1 more
- tmsb4x.L: (NF stage 33 and 34, RNA in situ) PMID:7955316
- tp63.L (tumor protein p63 L homeolog): (NF stage 24, RNA in situ) PMID:11287210
- traf4.L (TNF receptor associated factor 4 L homeolog): (NF stage 32, RNA in situ) PMID:19458200
- trh.L: (NF stage 66, RNA in situ) PMID:15281077
- trhr.S: (NF stage 66, RNA in situ) PMID:15281077
- trhr2.L: (NF stage 66, RNA in situ) PMID:15281077
- trhr3.S: (NF stage 66, RNA in situ) PMID:15281077
- trpv4.L: (NF stage 35 and 36, RNA in situ) PMID:30326274
- tshz1.S: (NF stage 33 and 34, RNA in situ) PMID:16916510; (NF stage 26, RNA in situ) PMID:16916510
- ttyh1.L: (NF stage 33 and 34 to 35/36, RNA in situ) PMID:25541457
- ttyh2.S: (NF stage 35 and 36 to 37/38, RNA in situ) PMID:25541457; (NF stage 33 and 34 to 35/36, RNA in situ) PMID:25541457
- ttyh3.S: (NF stage 35 and 36 to 37/38, RNA in situ) PMID:25541457; (NF stage 33 and 34 to 35/36, RNA in situ) PMID:25541457
- tuba4a.L (tubulin alpha 4a L homeolog): (NF stage 47 to 48, RNA in situ) PMID:29218708
- tubal3.L: (NF stage 47 to 48, RNA in situ) PMID:29218708
- tubb2b.L (tubulin beta 2B class IIb L homeolog): (NF stage 33 and 34 to 35/36, RNA in situ) PMID:29370293; (NF stage 37 and 38, RNA in situ) PMID:31899211; 1 more
- tubb2b.S: (NF stage 27, RNA in situ) PMID:8951057; (NF stage 33 and 34, RNA in situ) PMID:16752377; 3 more
- tyro3.L: (NF stage 40, RNA in situ) PMID:12034491
- uncx.S: (NF stage 10 to 20, RNA in situ) PMID:25403746
- v2rb-1.L (vomeronasal receptor B-1 L homeolog): (NF stage 66, RNA in situ) PMID:15048691
- v2rc1.S (vomeronasal receptor C-1 S homeolog): (NF stage 66, RNA in situ) PMID:15048691
- vegt.L: (NF stage 31, RNA in situ) PMID:9012531
- vill.S: (NF stage 37 and 38, RNA in situ) PMID:21069826; (NF stage 20 to 24, RNA in situ) PMID:21069826
- wnt4.L: (NF stage 27, RNA in situ) PMID:1425335; (NF stage 37 and 38, RNA in situ) PMID:1425335
- xv2r1.L: (NF stage 66, RNA in situ) PMID:15048691; (NF stage 45 to 50, RNA in situ) PMID:15048691
- zeb2.S: (NF stage 31, RNA in situ) PMID:17442301; (NF stage 29 and 30, RNA in situ) PMID:15893974; 1 more
- zic4.L: (NF stage 19 to 23, RNA in situ) PMID:16871625
- znf423.L: (NF stage 28, RNA in situ) PMID:20547764; (NF stage 33 and 34, RNA in situ) PMID:20547764
- zyx.L: (NF stage 26, RNA in situ) PMID:18297730

Structure: sensory system
Part of the nervous system responsible for processing sensory information.
Identifier: XAO:0003194
Parent terms: is a anatomical system; part of nervous system
Child terms with annotated genes: vestibuloauditory system (855); visual system (1384)
